tRNA guanylyltransferase activity
Sus scrofa, Gene Ontology annotations

Catalysis of the posttranscriptional addition of a guanyl residue to the 5' end of a tRNA molecule; observed for His tRNAs.

Identifier: GO:0008193
Parent terms: is a RNA guanylyltransferase activity; is a catalytic activity, acting on a tRNA
Aspect: molecular function
Evidence codes: IBA biological aspect of ancestor; IEA electronic annotation

Genes annotated directly (1):
- THG1L (tRNA-histidine guanylyltransferase 1 like): enables, IEA; IBA
